GO term: structural constituent of ribosome
Species: Candida parapsilosis CDC317
Database: Gene Ontology annotations
Description: The action of a molecule that contributes to the structural integrity of the ribosome.
Identifier: GO:0003735
Parent terms: is a structural molecule activity
Aspect: molecular function
Evidence codes: IEA electronic annotation

Genes annotated directly: enables, IEA (44):
CPAR2_105600 CPAR2_108950 CPAR2_208930 CPAR2_304170 CPAR2_803420 CPAR2_803700 RPL10 RPL10A RPL11 RPL12 RPL13 RPL14 RPL16A RPL18 RPL19A RPL20B RPL21A RPL23A RPL25 RPL27A RPL28 RPL3 RPL32 RPL35 RPL37B
RPL38 RPL40B RPL42 RPL43A RPL4B RPL5 RPS1 RPS14B RPS15 RPS16A RPS17B RPS18 RPS20 RPS24 RPS26A RPS30 RPS4A RPS7A UBI3
